ZNF490 (zinc finger protein 490)
Homo sapiens, ChIP-Atlas target genes

Method: ChIP-seq peaks within 1 kb of the transcription start site, averaged over public experiments; at most 1,000 genes are listed

Genes ranked by mean peak score (294):
NPAS4, PLK1, IQSEC3, XKR7, MTRNR2L2, TACC1, CLUL1, THAP11, HTR5A, MTRNR2L8, CELSR3, LNPK, CBX1, NARS1, TBC1D1, CPLX2, L1CAM, SUZ12, RAB37, PSEN1, GLRA1, MPHOSPH6, PRXL2A, SPATA2, FA2H,
MBNL2, SCRT1, ASB9, H4C12, CDIP1, MRPS18C, HELQ, RALGPS1, CHGB, SCRT2, HPCA, NEDD1, ZNF250, BARHL1, NET1, RTF2, ZNF114, NUP133, DNMT1, CCNC, FARP2, AFTPH, IL17C, EPHA10, LHFPL5,
GDAP1L1, RPL27, IFI6, TPST1, GCFC2, NRSN1, NEUROD4, H4C11, SVOP, NAA20, PMS2, AIMP2, NRL, RPL10A, TOMM34, NTSR2, WDR74, RANBP3, UBE2Q1, STX16, MAPK8IP2, EVI5, KDM3A, MEIS1, RBM28,
TIMP4, RBM45, ZC3H10, SNRPB2, STAT3, LEMD3, OGDHL, GORASP2, SST, AFAP1L1, NOL7, ENOSF1, SAYSD1, RWDD1, IARS1, SLC41A3, NDUFA12, H4C3, EXD1, CHP1, MTIF2, CYB5R4, EIF4A3, IRF9, ABCC6,
RPL38, KCNK12, SRRM3, PTPRN, RNF130, NEURL2, LTV1, CTSA, MMP24, PHGDH, CDC6, SLC7A6OS, PRMT7, PCBD2, POLDIP3, TRIP4, DTD2, SCAND1, EAPP, WDR11, MED23, GRN, SNAP25, IPO4, WASHC2C,
STMN3, DCAF11, ESCO1, MRPS23, ALG1, MIS18BP1, ANKAR, CCDC92B, ZNF292, ZSCAN30, MRNIP, GRM1, TSSC4, UCKL1, SECISBP2L, E2F6, TMEM242, TMEM150C, NUP54, TSHZ2, RABGGTA, SIRT4, RPL29, TTI2, RIOK1,
HECTD1, CAGE1, RMDN2, TMA16, PCK2, HPCAL1, ACBD6, KAT5, TRA2A, IMP4, VMA22, AAR2, NFAT5, SLC30A6, COPS7A, CCDC59, UBXN7, SCFD1, POLR3E, CHRM4, NOP14, MRPL44, GRK4, COMMD1, CCT4,
H4C15, H4C14, FAM237A, SPIDR, TPRKB, NDUFAF1, SULT1A4, SULT1A3, FASTKD1, TRIB1, MOB4, MRPL38, XRN2, TIGD1, EIF4E2, METTL1, HSPA9, EEF1AKMT3, ANKRD36C, TRIM44, SCGN, PTPRS, PRMT5, ABT1, ZNF341,
RABGEF1, NCOA5, DIMT1, DNAJC30, BUD23, AATF, RSAD1, TFRC, RPL31, MAEA, TCFL5, ZNF426, MRPL39, NSFL1C, NME1-NME2, NME1, USP40, MYH7B, MARCHF4, HBS1L, GSS, SRSF1, SPOP, PRKRA, PJVK,
ARL14EP, H4C5, C19orf12, ZBTB9, RETSAT, OPA1, MRPL45, IDH3B, USPL1, RMND5A, NUF2, HMGB1, HEATR5B, GPATCH11, SRA1, DDX39B, HEMK2, METTL9, ZCCHC4, ZCCHC3, CDK4, TIMM10B, PSMF1, NDUFS3, KBTBD4,
CCDC88A, ARFIP2, ZNF337, RPS16, PRDX1, HBQ1, FOXQ1, TINF2, ZNF790, WDFY1, TTC31, TMEM106B, RBM12, LOC110384692, CPNE1, CCDC142, C4B_2, C4B, C4A, DHDDS, SLC25A21, NDUFAB1, GTF3C3, RPL5, MRPL27,
EME1, PSMD3, NDUFS7, PNPO, CDCA7, CCNL1, ZNF3, NARF, STK4, KATNA1, DNAJB12, POLE4, ZNF799, SP5, SMIM26, HEATR5A, ZNF862, ZBTB45, AIP
